PD227216
Homo sapiens, Probes & Drugs

Targets (4):
- DUSP3 (dual specificity phosphatase 3): biochemical pActivity 5.59
- KMT2A (lysine methyltransferase 2A): biochemical pActivity 4.55
- MEN1 (menin 1): biochemical pActivity 4.55
- PTPN11 (protein tyrosine phosphatase non-receptor type 11): biochemical pActivity 5.35
